Organism: Rattus norvegicus
Source: miEAA, GO Annotations indirect mature

microRNAs (11):
rno-miR-1-3p, rno-miR-15b-5p, rno-miR-16-5p, rno-miR-199a-5p, rno-miR-221-3p, rno-miR-222-3p, rno-miR-24-3p, rno-miR-29a-3p, rno-miR-30c-1-3p, rno-miR-34a-5p, rno-miR-384-5p

microRNA set: B cell homeostasis (GO:0001782)
